# embryonic brain development (GO:1990403)

Organism: Drosophila melanogaster
Source: FlyEnrichr library GO Biological Process GeneRIF Predicted zscore
Set type: genes predicted for the term from their co-expression with genes already linked to it

Genes (96):
Acf, ADD1, ago, AGO1, AP-1gamma, Art4, asp, BicD, Brca2, cal1, Capr, CBP, Cenp-C, Chd1, chif, chm, chn, CtBP, CTCF, CycA, CycE, da, dco, DCP2, Delta,
dlp, Drep2, Duox, dx, E(bx), E23, east, ed, elg1, fs(1)h, fs(1)N, Fs(2)Ket, fz, G9a, Girdin, grp, Gug, gwl, H, hang, hop, Hsf, Jarid2, jing, jvl,
Kdm5, kis, lola, mahe, mbt, mnb, msl-1, N, nej, nito, Nost, osa, osk, otu, ovo, Pcl, pcs, PDZ-GEF, PlexB, psq, Ptp69D, Ranbp21, raptor, rdx, RhoGAPp190,
rno, rt, S, sdk, Set8, Sfmbt, shg, Sirt1, skd, slpr, smg, ssp2, stx, Tl, Tlk, Top1, Ubr3, wde, wisp, yem, zld
